Set: Abnormal Cochlear OHC Efferent Innervation Pattern MP:0004632
Species: Mus musculus
Database: Enrichr library MGI Mammalian Phenotype Level 4 2024
Set type: genes associated with a phenotype
Resource: http://www.informatics.jax.org/

Genes (9):
Chrna9, Fgfr3, Gabra5, Gabrb2, Gabrb3, Gfi1, Psap, Myo7a, Slitrk6
